# PD-1 signaling

Organism: Homo sapiens
Source: Harmonizome dataset Reactome Pathways 2014
Set type: pathway

Genes (26):
PDCD1LG2 TRBV12-3 HLA-DRB1 CD247 CD3G CD274 HLA-DQB1 HLA-DRB4 PDCD1 HLA-DRA CD3E PTPN11 HLA-DQA2 HLA-DQA1 CD3D CD4 PTPN6 HLA-DRB3 TRAC CSK HLA-DPB1 TRBC1 HLA-DQB2 HLA-DRB5 HLA-DPA1
LCK

Link: http://www.reactome.org/PathwayBrowser/#/R-HSA-389948
